GO0005242 inward rectifier potassium channel activity
Rattus norvegicus, miEAA, miRWalk GO mature

microRNAs (9):
- rno-let-7e
- rno-let-7e-5p
- rno-let-7f-5p
- rno-miR-1-3p
- rno-miR-21-5p
- rno-miR-218a-5p
- rno-miR-292-5p
- rno-miR-342-3p
- rno-miR-342-5p
